Organism: Mus musculus
Source: miEAA, miRTarBase mature

microRNAs (3):
- mmu-miR-297a-5p
- mmu-miR-425-5p
- mmu-miR-541-5p

microRNA set: Amigo1
